ovarian dysgenesis 3
Xenopus laevis, Alliance of Genome Resources disease annotations

A 46 XX gonadal dysgenesis that has material basis in homozygous mutation in the PSMC3IP gene on chromosome 17q12-q21.

Identifier: DOID:0080495
Synonyms: ODG3
Parent terms: is a autosomal recessive disease; is a 46 XX gonadal dysgenesis
Evidence codes: IEA electronic annotation

Associated genes (1):
- psmc3ip.L (PSMC3 interacting protein L homeolog): implicated via orthology, IEA based on PSMC3IP (Hsa)
